Organism: Schizosaccharomyces pombe
Source: Gene Ontology annotations
Aspect: biological process
Evidence codes: IC inferred by curator; IEA electronic annotation

Genes annotated directly (3):
- ght4 (hexose transporter Ght4): involved in, IEA
- ght6 (plasma membrane glucose/fructose:proton symporter Ght6): involved in, IC
- ght8 (hexose transporter Ght8): involved in, IC

Further genes annotated to more specific terms (5):
sut1 ght3 ght5 ght1 ght2

GO term: carbohydrate transmembrane transport
The process in which a carbohydrate is transported across a membrane.
Identifier: GO:0034219
Synonyms: carbohydrate membrane transport; transmembrane carbohydrate transport
Parent terms: is a carbohydrate transport; is a transmembrane transport
Child terms with annotated genes: monosaccharide transmembrane transport (3); gluconate transmembrane transport (1); carbohydrate import across plasma membrane (5); maltose transmembrane transport (1); sucrose transmembrane transport (1)
